Organism: Homo sapiens
Source: ChEA3 tissue library, pancreas
Content: genes co-expressed with the factor in samples of this tissue

Co-expressed genes (300):
RSPH4A, PCDHGB9P, GRK7, RP11-15E18.5, RPL21P44, RPL21P54, RP11-106M3.5, CFAP47, DBIL5P2, AADACL3, OR56A7P, RP5-930J4.5, RPL30P13, AC055876.1, BLACE, HTR4, HSPD1P10, RP11-526I8.2, ACTR3BP4, RP1-228P16.7, PABPC1P7, GPR25, BNIP3P32, TATDN1P1, RP11-29O13.1,
RP11-162A12.3, UBE3AP2, OR4C50P, RPL32P9, RP11-646J21.7, YBX1P7, AC066692.3, DUX4L37, IGLVIVOR22-2, RP11-810D13.1, RP11-606M12.1, RP11-351I24.3, RP11-143H17.1, AF238380.8, BNIP3P40, RP11-123C21.1, CTF2P, CST8, CTBP2P1, OR1P1, GAPDHP45, RP11-822E23.3, NMD3P2, OR5BS1, MARK2P15,
RP11-137P24.5, USP9YP26, OR4C12, RP13-539F13.2, OR9R1P, RP11-1006G14.5, OR4A16, SPATA31C2, MMP27, DEFB105A, RP11-390P2.2, RP11-72B4.2, IFIT6P, OR10R3P, RP1-223H12.5, RP11-19P22.6, IGHVII-74-1, OR9N1P, SLC9B1P3, RP11-266I3.8, RP11-467I20.5, CHRNA1, VN2R3P, OR51G1, AC006335.11,
XXBAC-BPG34I8.3, DUX4L35, RP4-560B9.6, TSPYL6, RP11-222O23.1, RP11-407P15.1, MTCO1P4, AC068287.1, TMPOP1, RP1-276J11.3, BOLA3P4, TMEM89, CTC-412M14.5, TMT1AP1, KRTAP19-9P, GABRR1, RP11-571I18.2, BPIFB9P, RP3-415N12.1, RP11-561O4.1, RP11-644F5.17, NIFKP1, LA16C-306E5.1, ART1, AC009091.1,
WI2-89927D4.1, SCGB1D5P, RP11-96K14.1, RP11-1109M24.12, BRWD1P2, AC010878.3, IGBP1P4, ANP32BP2, CLCA3P, BPIFB2, MYL1, RP5-1155K23.4, XBP1P1, RP11-370B6.1, AC243756.1, RP11-1109M24.7, RPS3AP33, RP11-21I4.2, SPINK6, NPM1P49, RP11-111F5.6, RP11-365O16.1, RP11-686D22.6, AC008759.1, RP11-5P18.10,
RPS15AP5, RARRES2P11, PPIHP1, CTD-3145H4.1, GH2, CES5A, IQSEC3P1, HMGB3P20, RP11-65B23.3, RPL21P3, CTD-2522E6.4, CAB39P1, RP11-578F21.6, RP11-637O19.3, TARDBPP1, RP11-753C18.8, RP11-119H12.3, C1GALT1P3, AC108039.3, KRT8P30, GOLGA6B, SLC6A13, GJC3, ZNF209P, ZP2,
CTC-308K20.4, SLCO6A1, RP11-361M10.3, CXADRP3, UPF3AP1, ADGRG3, HSPA8P15, RPL23AP12, RP11-331H13.1, RP11-64K12.1, CTB-152G17.5, FRG1FP, AMZ1, PLSCR2, NDE1P2, C1orf105, RP11-389C8.1, ACTG1P17, C11orf91, AGGF1P8, RP11-479A21.1, AC138517.4, RP11-1099M24.8, SEPTIN14P4, GALNTL5,
LL0XNC01-240C2.1, ENPP7P11, MTCO3P11, MEMO1P1, FBP2, GPR150, RP11-745A24.1, RP11-324H7.1, CBX5P1, EEF1A1P2, HMGN2P34, RTP1, TIMM8AP1, HMGB1P14, PTPN2P1, RP11-677O4.4, RUNDC3B, CAPSL, RP11-885B4.2, RP11-652G5.2, RP11-343C2.7, RP11-447H19.1, GOLGA8IP, PHF24, PRR13P4,
ATP8A2P3, AP000619.5, RP11-64D22.1, ZNF603P, C8orf44-SGK3, SLC23A1, THUMPD1P1, RPS3AP30, RPL23AP64, CTSLP8, NF1P7, SERPINB11, MYH3, AC002543.2, GGNBP1, SUMO1P4, XAGE5, AC019206.1, TAF9BP1, RP11-1134I14.2, MTND5P35, ZNF541, LLFOS-48D6.2, HEATR4, ZNF44,
CLEC6A, RPS9P1, GHSR, SCB-64M4.1, RPLP1P11, RP11-1074O12.1, RP11-578F21.10, TEX29, NDUFS5P1, H2BW2, DUX4L50, RP1-191J18.65, CORT, SLC25A6P2, MARK2P4, RP11-29H23.6, SLC5A8, FAM180B, TRIM43B, RP1-199J3.5, COX7B2, VN2R19P, SCGB2B2, TAF7L, C17orf100,
RPSAP18, CTD-3236F5.1, PABPC1P10, RP11-6B6.3, GOLGA6C, OR9Q1, ZNF812P, EEF1DP2, CTD-3105H18.14, DNAI3, AC073072.1, MTND5P30, C1orf146, CFAP210, IL6R, RP11-267N12.2, LRRC55, RPL36P2, ACRV1, TMPRSS11D, RP11-344H11.5, ANO4, FNDC7, PPIAL4E, RBP3,
RP11-29H23.5, KCNN1, ELL2P1, TOP3BP1, OR13I1P, CEP164P1, PGPEP1L, AC011242.5, RPL23AP30, GPR146, HMGN2P7, GDPD4, MAK, FLJ42102, RP4-669P10.19, APOBEC4, RPF2P1, RP11-182I10.2, CTD-2666L21.2, ZIM2, MYL12BP1, SEPTIN14P19, AC008914.1, NKAIN3, CFAP141

Transcription factor: RFX2 (regulatory factor X2)
